thyroid-stimulating hormone-secreting cell differentiation
Homo sapiens, Gene Ontology annotations

The process in which a relatively unspecialized cell acquires specialized structural and/or functional features of a thyroid-stimulating hormone-secreting cell. A thyroid-stimulating hormone-secreting cell is a basophil cell of the anterior pituitary that produces thyroid-stimulating hormone, thyrotrophin.

Identifier: GO:0060129
Synonyms: beta-basophil differentiation; thyroid stimulating hormone secreting cell differentiation; thyrotrope differentiation; thyrotroph differentiation; TSH-secreting cell differentiation
Parent terms: is a glandular epithelial cell differentiation; is a forebrain neuron differentiation; is a neuroendocrine cell differentiation; part of adenohypophysis development
Aspect: biological process
Evidence codes: ISS sequence or structural similarity

Genes annotated directly (1):
- BMP2 (bone morphogenetic protein 2): involved in, ISS
